Organism: Rattus norvegicus
Source: miEAA, GO Annotations indirect mature

microRNAs (7):
rno-miR-101a-3p, rno-miR-134-5p, rno-miR-200a-3p, rno-miR-21-5p, rno-miR-29a-3p, rno-miR-30a-5p, rno-miR-378a-3p

microRNA set: hair follicle development (GO:0001942)
